# negative regulation of polynucleotide adenylyltransferase activity (GO:1904246)

Organism: Mus musculus
Source: miEAA, GO Annotations indirect mature

microRNAs (1):
- mmu-miR-29a-3p
